microRNA set: SLC25A2
Species: Homo sapiens
Database: miEAA, NPInter mature

microRNAs (1):
- hsa-miR-378a-5p
